Rraga
Mus musculus, miEAA, miRTarBase mature

microRNAs (7):
- mmu-miR-466m-3p
- mmu-miR-466o-3p
- mmu-miR-362-3p
- mmu-miR-466f-3p
- mmu-miR-425-5p
- mmu-miR-466i-3p
- mmu-miR-329-3p
